Organism: Homo sapiens
Source: Probes & Drugs

Targets (27):
- ACAN (aggrecan): inhibitor
- AKT1 (AKT serine/threonine kinase 1): biochemical pActivity 6.7
- AKT2 (AKT serine/threonine kinase 2): biochemical pActivity 6.13
- AKT3 (AKT serine/threonine kinase 3): biochemical pActivity 6.19
- CDC42BPA (CDC42 binding protein kinase alpha): inhibitor; biochemical pActivity 5.76
- CDC42BPB (CDC42 binding protein kinase beta): inhibitor; biochemical pActivity 5.72
- CHEK1 (checkpoint kinase 1): inhibitor; biochemical pActivity 5.67
- DYRK1A (dual specificity tyrosine phosphorylation regulated kinase 1A): biochemical pActivity 5.31
- GSK3A (glycogen synthase kinase 3 alpha): inhibitor; biochemical pActivity 5.96
- LATS1 (large tumor suppressor kinase 1): inhibitor; biochemical pActivity 6.11
- MELK (maternal embryonic leucine zipper kinase): inhibitor; biochemical pActivity 6.18
- PIM1 (Pim-1 proto-oncogene, serine/threonine kinase): inhibitor; biochemical pActivity 5.95
- PKN1 (protein kinase N1): inhibitor; biochemical pActivity 7.4
- PKN2 (protein kinase N2): inhibitor; biochemical pActivity 7.02
- PRKCA (protein kinase C alpha): inhibitor; biochemical pActivity 6.71
- PRKCB (protein kinase C beta): inhibitor; biochemical pActivity 6.82
- PRKCD (protein kinase C delta): inhibitor; biochemical pActivity 6.2
- PRKCI (protein kinase C iota): inhibitor; biochemical pActivity 5.83
- PRKCZ (protein kinase C zeta): inhibitor; biochemical pActivity 5.7
- PRKG1 (protein kinase cGMP-dependent 1): inhibitor; biochemical pActivity 6.15
- PRKX (protein kinase cAMP-dependent X-linked catalytic subunit): inhibitor; biochemical pActivity 5.8
- REP: biochemical pActivity 5.68
- ROCK1 (Rho associated coiled-coil containing protein kinase 1): inhibitor; biochemical pActivity 7.26
- ROCK2 (Rho associated coiled-coil containing protein kinase 2): inhibitor; biochemical pActivity 7.44
- RPS6KA1 (ribosomal protein S6 kinase A1): inhibitor; biochemical pActivity 6.81
- RPS6KA5 (ribosomal protein S6 kinase A5): inhibitor; biochemical pActivity 9.3
- RPS6KB1 (ribosomal protein S6 kinase B1): inhibitor; biochemical pActivity 7.65

Compound: SB-747651A
